Disease: macular corneal dystrophy
Species: Drosophila melanogaster
Database: Alliance of Genome Resources disease annotations
Description: A corneal dystrophy that is characterized by corneal haze, bilateral loss of vision, eventually necessitating corneal transplantation resulting from progressive punctate opacities in the cornea.
Identifier: DOID:2565
Synonyms: corneal dystrophy, macular type; corneal macular dystrophies; Fehr corneal dystrophy; Groenouw type II corneal dystrophy; MCD
Parent terms: is a stromal dystrophy
Evidence codes: IEA electronic annotation

Associated genes (2):
- CG31637 (uncharacterized protein): implicated via orthology, IEA based on CHST6 (Hsa)
- CG9550 (uncharacterized protein): implicated via orthology, IEA based on CHST6 (Hsa), chst6 (Dre)
